Organism: Gallus gallus
Source: Gene Ontology annotations
Aspect: biological process
Evidence codes: IBA biological aspect of ancestor; IEA electronic annotation; ISA sequence alignment

Genes annotated directly (3):
- TMEM119 (transmembrane protein 119): involved in, IBA
- PTH (parathyroid hormone): involved in, IBA; IEA
- ATVR1 (serine/threonine-protein kinase receptor): involved in, IEA; ISA PMID:10885742

Genes annotated directly: involved in, IEA (15):
ANO6, BMP2, BMP4, BMP6, BMP7, BMPR1A, BMPR1B, BMPR2, CYR61, FBN2, FZD9, KL, NELL1, OSR1, PKDCCA

GO term: positive regulation of bone mineralization
Any process that activates or increases the frequency, rate or extent of bone mineralization.
Identifier: GO:0030501
Synonyms: up regulation of bone mineralization; up-regulation of bone mineralization; upregulation of bone mineralization
Parent terms: is a regulation of bone mineralization; is a positive regulation of ossification; is a positive regulation of biomineral tissue development
Regulates: positively regulates bone mineralization
Child terms with annotated genes: positive regulation of bone mineralization involved in bone maturation (1)
